Primary somatosensory area, upper limb, layer 2/3
Mus musculus (genes given as human orthologs), Harmonizome dataset Allen Brain Atlas Adult Mouse Brain Tissue Gene Expression Profiles

Set type: tissue
Association: gene-tissue associations by differential expression of gene across tissues
Measurement: gene expression by in situ hybridization

High expression (1377):
ATP6V1G2, CAB39, LNPK, MPRIP, APLP2, ABRACL, KATNAL1, FADD, EIF3C, CTU1, BSN, USP4, GAPVD1, MARK3, CCDC9, NOB1, DBR1, ACAP1, CAMTA2, GABRA1, WRNIP1, UNC50, RBP2, LARP1, ARIH2,
ITPA, EMP2, YWHAH, URB1, BOLA1, RXYLT1, RAD51, CIBAR1, CBFA2T2, SACK1G, NAGK, ADAD1, UTP25, MRPL48, EXT2, RPRD1A, TTC23, QTMAN, RPF2, UBE2G1, TMPRSS11E, TM9SF3, TRAK2, SRPK2, AMMECR1L,
HOXD12, SLAIN1, RHBDL1, ATOH8, DTWD1, KDM7A, UBE4B, ARID4A, ORC6, DEF6, HERC3, PIR, PHLDA2, RNF145, PCID2, LRRC4C, LRWD1, SEMA3G, FBXL20, TMEM42, CRYBB1, DYNLT5, MYLK3, RNMT, CA5A,
FOXO3, VIRMA, SLC25A46, TTC7A, NCOA1, BRSK1, C2orf69, B3GNT7, KLHDC1, CCDC73, INPP5D, BIRC6, DPP8, PLA2G4E, SLC4A11, BMP1, RELCH, BRD7, NECTIN3, DLG5, ZBTB45, WDR12, RTL1, RNF214, MLLT3,
RBM15B, HPGDS, NCDN, XAB2, ZNF507, GIMAP6, DUSP18, NME7, GGA1, KLK5, CYRIB, RBM5, H2BC17, XPO5, STARD8, CDC27, PCDHB4, MRPL40, GSC2, VGF, COMMD3, ABHD14A, WNT9A, TMEM263, LRRC57,
CUEDC1, IL12B, ZNF180, MRPS17, PAF1, STAP1, RASSF3, DCTN6, PEBP1, RAB6A, TMEM68, ASPSCR1, MFAP1, SPATS2L, CDK10, AK1, NDRG3, CRACR2B, LRRC41, PSME3IP1, KIAA0319, EGLN1, CCND1, G2E3, MEDAG,
RPS6KA3, H2BC7, PANK1, TMEM109, MYO9A, TBL1XR1, DNM1L, RAPH1, TGM4, CAMSAP2, CHRM3, KLF12, RANBP3, TFAM, PAK1, DDX19A, OSGEP, C5orf34, ST6GALNAC6, ACSM3, OAF, GADD45A, USP49, DDX46, ZNF239,
BOD1, PPP1R37, FKBP15, FAM131B, VPS26C, MAN1A2, DPP3, ARL13A, ZDHHC8, GIPC1, BRWD3, LMTK2, GATAD2B, RFC5, ZFAND4, SRSF6, ZNF382, BNIP5, UBE2B, RPP25, PSMB3, JDP2, SNW1, HMGCL, UQCC2,
HPS6, TMEM138, TRPC4AP, MYL2, RBBP4, PDHB, CAV2, TRIM11, PAOX, RAB1A, PRELID2, STARD3, RIPOR1, TLNRD1, ITGB7, SETD2, IPO7, SPCS1, RBM7, RNF4, EXTL1, OXSM, SPOP, RNF146, ACAD10,
SUSD4, RPS14, DACT2, NOXA1, DIS3L2, SEC13, POLR3C, FUT1, ZNF25, PCSK9, ADAT1, TPR, CACNB3, STEEP1, DCTN3, MYO1B, CEBPD, DNASE1L2, PADI3, MS4A2, CCNT1, PCSK2, TPD52L2, FSCN1, TBC1D20,
SMARCC2, MBD1, NECTIN2, GRIA3, FNTB, SPIN1, OLFM2, CCIN, JSRP1, EPB41L2, POFUT3, TPRG1L, RALY, DLGAP3, FBXL19, ZGPAT, TNNT3, GOLGA2, TMEM14A, KPNA6, ULBP1, CLEC4F, SULT1C2, PDE8B, CASC3,
RITA1, GNL2, POLB, YPEL2, POLL, GPR158, IFRD1, CCDC92, TPPP, MAP4K1, ARHGAP9, FBN2, RILPL2, AMD1, CHRND, RAPGEF1, TRIM2, FAM110D, VPS8, ARPP19, TMEM132D, TLCD3A, MBOAT2, MYSM1, IRGQ,
PPP6R3, TRIM27, EPS8L3, SELENOS, GRID1, SUMO1, AGXT, DNASE1L1, IGFN1, MTX1, CD8A, SORL1, RETREG3, CACNA2D1, MTFR1L, EVPL, DLG1, SYTL2, ARHGAP45, HMG20A, KLHL41, CSTF3, RAB12, CCDC18, CCR9,
RAB3GAP2, SGSM3, ATAD5, HNRNPF, CELF3, METTL13, DYNC1H1, ARHGEF2, WDR48, NOTCH1, PITX1, CCDC198, TMEM116, PREX1, CCNG2, NUDT16L1, SHC2, SLC1A2, SQOR, C15orf40, EED, GPR132, SPAM1, NMD3, CATSPERZ,
SELENOK, MAPK4, KDM5B, IMP3, FBXO21, IGFBP6, FMO5, CKAP5, ZNF446, ACRV1, TMEM86A, LOXL3, SINHCAF, CIRSR, ABCD2, PDCD4, ATL2, RTL6, JMJD4, NUSAP1, HS6ST3, STAMBP, EID2, PAK6, GCA,
ADAM20, MAGEH1, ARHGEF39, POP1, HLA-A, KLK9, OPN1SW, TNRC18, U2AF2, TMED6, LY6E, DENND4A, TNFRSF19, METTL3, CACNG2, ELOA, WASHC5, POP5, SYNPO2L, MRPS18C, RBM10, INHA, SESN2, MYO18A, JAGN1,
DMTN, COMMD4, FOXC1, EFNB1, ANKRD12, CYLD, OMD, PLK5, PLEKHA4, GTF2F1, KRT77, SMAD3, CILK1, RBM34, MAGI2, HOXB3, LSM6, ANK3, PDE4DIP, USP7, DLGAP2, SNRNP35, MAPK8IP1, CDC26, DSN1,
VGLL4, PSD, IL18, MPHOSPH9, NUBP1, KCNN4, HAO2, AGMAT, SETD3, PUM2, B4GALT6, CDK11A, NME3, TG, PRRG3, ZNF771, C7orf25, NCOR2, ATP6V0D1, SNX2, SKAP2, IRF2BPL, SV2B, OPCML, SP110,
XRCC4, ID2, TUT4, ZCWPW2, RNF38, TECPR2, FBXO46, DENND1C, TMEM220, LIPF, AIP, DYM, R3HDM1, OCIAD2, GAL3ST1, SFI1, CCR7, GNRHR, RGS4, UBP1, SCMH1, TMEM221, YKT6, ACYP1, POMGNT2,
CTDNEP1, HKDC1, BRF1, GIPR, LRP1, DPF1, CAPN5, ATAD1, OR10S1, LPIN3, PROKR1, ADAP1, UTP4, ABL1, SRM, AP4S1, RNF114, RARS2, AS3MT, GGT6, NDUFAF3, COL19A1, EIF4G3, HAUS5, EFNA5,
FMR1, MRPL36, SLAMF6, NOP2, NIM1K, CUL9, KCNQ2, REG1A, CTNND2, PPP1R21, HMX2, TMBIM4, SLC25A51, RALGAPA1, IL23A, TAOK1, FZD3, HSPA2, UBE2C, MDGA1, ZSCAN5B, GLYCTK, KRT82, BMF, NEK6,
FBXO27, NCBP1, SCYL2, MACROD2, CHD8, TRUB2, TMEM215, CPS1, RIPK1, SSB, SNX9, NT5DC2, CDK17, TTI2, DDX54, PRSS33, ACVR1C, SNX12, ZNF280D, TIPE2, TCEAL9, SLC46A3, PSMD2, CA11, LIMD2,
KDM5C, CCT5, PACSIN1, POLR3GL, DHH, EMID1, PDZRN3, ZBED3, TTLL11, PLD4, SBNO1, OIP5, ATP6V0A2, SH3PXD2A, PNISR, CSGALNACT1, RNASEH1, IL20RA, ADTRP, IFT70B, CRY2, FKBP5, MELK, YLPM1, CFAP276,
GNG3, MIDN, IL1RAPL1, PHKA2, IL13, NETO2, FOXK1, APBA3, CIMIP2B, TAF1D, IFFO2, MRPS34, PEX11G, C9orf78, ARHGAP15, FBXW7, RASAL3, CCDC88A, SNX15, DCTPP1, CALHM6, ALKBH8, EPOR, POLI, IL17B,
SOAT2, TREM2, KDM4B, ANGEL1, CLBA1, CBLC, ADRB1, MLIP, METTL23, USP43, PAPOLG, STK25, SDR42E1, MMP16, MPIG6B, FAM133B, YTHDF1, DZIP1L, VCP, PPIC, FGF8, KLF14, ZNF416, NCAPG, CHKA,
CNFN, CLINT1, CD19, IRF2, BSND, GATA6, FHIP2A, MED25, ADAM18, SLC9A9, WDR26, TRAPPC6A, DNAJC21, NFATC4, BAG4, ZMYND8, FAM216A, ASGR2, LBR, BLTP3B, KCNB1, TADA1, RORB, NLRP4, TM4SF5,
IDI1, LTB, TMEM119, ARHGEF25, ANXA6, MRPL58, MYOF, HEATR3, UNC13A, NAGPA, ZC4H2, MLLT1, TBP, LOC101928220, EIF4EBP1, TCP11X2, WDR43, ZNF280B, OLFM1, PARP6, PCDHB15, MIER2, FUT4, KLHL28, CDK15,
KLHL30, CNEP1R1, HORMAD2, THBS4, ENPP2, TP53I11, SUGCT, CCHCR1, GRXCR1, PDZRN4, SEPTIN6, MAP9, REN, BUD13, UTS2R, MTHFD1, SPRY2, KPNA1, RSPH4A, CNOT10, CEP72, GDAP1L1, EXOSC10, SPSB3, SFMBT1,
COQ9, ABCA3, DNAJC28, CLEC18B, PGAP3, RPAP3, LARS1, GAB3, SHROOM2, MPV17L, NUDT3, GPA33, YIPF4, HOXC12, IL40, DPPA5, RABEPK, STRAP, F2RL1, TBC1D22B, HSF1, FXR1, HEBP2, E2F8, MEAF6,
ZC3H18, SH2D4B, SLITRK5, LIMCH1, IRX6, GNB1, TTLL1, TIMM17B, CSNK2A1, CER1, MFAP4, CTSF, ACP3, ICAM2, GAB2, VASN, TBC1D7, TRIM44, WDR83, CFAP91, UBL4A, PLA2G4B, ABHD6, INSIG2, H2BC18,
WHR1, HECW2, SMTNL1, CEP20, SPIB, CACNG3, POLR3H, GTSF1L, SLC9A5, PTK2, GABPB2, CRISPLD1, KCNS2, GUCY1A1, CNOT7, LYSET, DUOXA2, RMND1, DLL4, TMEM196, MPZ, MAP3K11, NOC4L, DHRS7C, PRKAG1,
GPR119, SNAP25, ESM1, ZDHHC16, TRPM6, FERMT2, TMEM151A, QRICH1, TAGAP, MPP2, TMOD4, KRIT1, NLN, POMK, TBC1D31, ZNF277, CABP5, TSNAX, BCL9, BET1L, POMGNT1, CHAC2, FERRY3, PWWP2A, PGBD5,
TNR, PDE7B, TOE1, ITPRID1, TDRD6, ROBO3, SMC4, ATXN2, TTC8, HOXB1, MORC1, FUNDC1, KRT24, FBLN5, TSPAN14, SLC39A1, TRIM65, CLIC1, RCOR1, SIDT1, MBNL3, CXCR6, MIMS2, MAP3K8, CDC42SE2,
FPGT, HSH2D, FANCI, FOXS1, CYP39A1, GBP6, SPAG5, TFPT, STAT4, KLHL6, JMJD1C, DAPK2, KSR1, GBP4, RLF, YIPF6, SEC23IP, CD72, OSTM1, FBXL9P, ARFGAP3, PCGF2, PGS1, PGK2, FRS2,
HTRA3, LTK, SEL1L3, PROCR, EFHD2, STK38, HOXB8, FAM193A, NPC2, SOCS3, TRAPPC14, TBC1D24, MFAP3, HLX, PSMG3, WDR82, TAF2, CNTN3, TRAPPC11, HMGCR, SLX4, GAL3ST4, TAX1BP3, SVIL, IQCJ,
SLC2A13, DUSP9, AGAP2, LSR, CASP16P, SYT1, ARAF, ACBD5, EPB42, DLG4, NCF2, CEBPE, KIF21B, AMZ1, RETREG2, ZFP28, GASK1B, NRTN, C1QA, ARFGAP1, KLHL42, DMGDH, PHACTR1, ZNF23, PPP1R3C,
POLR3G, HGF, PLA2G2E, CCDC166, SH3RF3, LIPK, CDCA3, FXYD7, MLANA, ARK2C, TRAM1L1, TSPAN15, IGSF5, FAM78A, WWC2, NMRK2, HNRNPUL2, CD6, TSPAN5, CLIP1, DPY19L1, APOBEC4, MAD2L2, TNFRSF11A, EYA4,
HHIPL1, AGO3, DENND4C, UBE2Q1, ATP6V1B2, DOLPP1, NRAS, COX14, MAN2A2, CLDN23, CPXCR1, GUCY1B1, C1QTNF2, RAB17, CD7, PRKCA, MCL1, KCNH7, TET3, GRAMD1B, GLCCI1, SFRP5, SIKE1, KLK7, SYT12,
GNG12, DTX2, SDC3, SDF2L1, SOS1, EDN2, PRKCSH, CENPM, RASAL2, CYP24A1, EP300, PRICKLE2, BYSL, GID8, KLRG1, SUGP2, MAGI3, LRRC7, TBC1D30, IFFO1, NPHP4, POFUT4, TSPYL1, C1R, TCIRG1,
STK32C, RRAGD, SPPL2C, PCK2, MRPL53, TEP1, PGBDF, BRINP1, HABP2, SPAG7, SRA1, TMCC2, PRADC1, CEP15, ZNF613, NAP1L3, UGT2B10, WDR62, MERTK, TMEM11, MEI4, RNF103, MOCS3, HELZ, PDZD8,
RUBCN, NAXE, MRPL55, CANT1, RFLNB, NAF1, F13B, CNTF, SDCCAG8, ZC3HAV1, KBTBD7, PER2, NNMT, UNC45A, FIBCD1, COPG1, HAUS7, RMI1, NDUFA8, VPS37B, FCSK, MRTFB, P3H2, GSTK1, KLF7,
CDK9, ZC3H3, CELA2A, ZWINT, CEACAM19, FBXL8, SERP2, FAM171B, SSR4, RAB7A, GFOD1, PDK1, GCNT2, YWHAZ, ARNT2, SLC25A26, H1-3, ANO2, LRG1, FOXH1, IGSF8, OR11L1, ERAS, AKT1S1, LKAAEAR1,
SMAP1, ZNF282, IFNAR1, PRRC2B, INSYN1, BMPR2, FKBP1A, NHERF4, LRRTM4, TOM1L1, IKZF3, TPK1, FAM20A, AGBL1, DNAJC14, OSBPL8, EIF2B1, KCNV1, RAMAC, KLHL2, AOC3, SHISA5, HCAR1, PTH1R, PCLO,
SPATA2L, FYN, GPR137C, ZNF697, KIF26A, POLR1G, COCH, NUDT5, PGGT1B, ATF7IP2, PSMB10, INTU, RAB44, PCK1, C11orf68, ZNF148, DHRS9, CITED2, SART3, TRPA1, C1RL, TPI1, ELOVL4, IMPG2, INSR,
ZNF12, TUBGCP2, CLK4, SLC50A1, AKT3, VTI1A, APBA2, RTP4, VOPP1, MYO9B, SAFB, VPS37D, THADA, LPAR2, LRFN5, ATG9A, BLTP3A, AKT2, LIN7A, VIP, UVRAG, GNL1, ATL1, TAB2, TMEM168,
FBRSL1, ANKRD52, DDN, PSMD14, ZNF428, SEC61A1, LYPLAL1, CDK8, ATP8A1, BCL2L2, CCDC117, ENC1, PKNOX2, LMBRD1, METTL9, MYBPH, CARMIL2, BANP, ACAP2, BBC3, MFSD11, AVEN, ANXA10, MOB1B, BRIP1,
RAB11FIP2, TMED7, PNLIPRP2, CHMP7, RARRES1, TRPM8, CD47, MLYCD, CXCL17, STAC2, NCKAP1L, CNBD2, TBC1D14, PRMT2IP, NPDC1, ALOX12B, TMEM38A, PRSS36, ZBTB44, CWC27, TESK1, ZNF606, TMEM88, GON4L, RHOBTB2,
UBA3, RAMP1, CD84, RBM3, H2BW2, SNTB2, EFCAB6, TAF5L, HOXA7, APBB3, PARP14, DLGAP1, RTBDN, TMEM120B, ITGAV, PGLS, NCAPD2, FUT2, FST, ARL6IP5, ASF1A, BHLHE23, TAP2, CASP8, SEC22A,
SARS2, RPL27, KIAA1549L, FETUB, GPR34, CACNA2D3, RAI1, PSRC1, MON1B, EDC4, PDCD1LG2, TMEM63C, SCGB1A1, ZMAT5, ESPNL, ELP2, GATAD2A, CSAD, ST14, MRPL38, NEURL4, MMP1, ELOVL2, CA4, IER5L,
MORN5, OR9Q1, PTGIS, ELAPOR1, AJAP1, UBTD2, GMIP, ATG4B, RNF6, SNORC, PFKFB3, TAAR2, DNLZ, MEGF6, LRRC32, HEG1, NXN, YAE1, USP34, FGFR1OP2, NFS1, GPR55, TCEAL5, BLVRB, MED14,
LUC7L2, KCNH3, DCTN5, C10orf71, MNX1, MICAL1, BLM, MEGF8, FOXF2, BRSK2, TAF3, DUOX1, CHP2, NQO1, NOL4, TIMM29, RPH3A, WNT10A, AURKA, UBR3, GPBP1, RGL3, MINDY3, MATK, CCL20,
SLC5A8, EPHX4, DHRS3, EIPR1, VNN1, DNAJB5, ARL16, TYRP1, KCNK15, LARGE1, DHX38, ALAS2, SEPTIN1, TRIAP1, WASF2, CAPZB, ZNF22, NUDCD3, PDS5A, FSTL4, HES5, UNC13D, TFAP2B, CYB5D2, METAP2,
FBXO41, HACL2, CABLES1, TRPC6, C8orf74, LIPN, ZNF76, DRP2, TBC1D10A, EHHADH, MMGT1, MRPS24, GPBAR1, TAS1R2, RAPGEF2, FEZF2, DNAJC10, FBXO11, DRC1, ARCN1, ARFIP2, THNSL2, TEKT3, EML1, MST1R,
SPATA3, CD207, LSG1, EEPD1, ARL5C, TXN2, TBPL1, PAM, PXMP2, NEURL1, VRK1, IL17RA, SHB, RAD1, LEMD2, ADCK2, SH3BGRL3, C2orf68, KLF10, CTDSP2, CYREN, FBXW8, CDK19, CCAR2, AREG,
TINAGL1, ANGPTL1, NUDT12, FCHO1, TTBK1, MTMR12, DSC3, C1QTNF9B, SUPT6H, GAS2L3, PRICKLE1, MKKS, MTA3, BTRC, DPP9, MMADHC, NDUFS4, DCAF5, BTBD8, ASIC2, SH3BP2, CFAP36, RDM1, GALNT7, TSGA10IP,
IGLON5, TRIL

Genes (245):
PCSK6, IQCF5, SCAND1, CDH1, CDHR4, XKR9, GMPS, FZD8, TMEM247, CFAP107, SLC22A4, RER1, CDKAL1, SEC61G, C16orf95, STX16, TFAP2E, DHRS1, CACFD1, SCAPER, SLC18A1, KLKB1, CEP70, CAPN13, IGHMBP2,
LOC101929327, MSMO1, NCAM1, SPAG6, CHEK2, CLDN7, MORF4L2, PICK1, HTR2C, FGFR1, PRKN, UBQLNL, UBE2V2, SQLE, RET, TMEM14C, NDRG1, TUBE1, ARHGEF17, SEMA6D, LMTK1, USO1, ZNRD2, CST6, INSIG1,
SFPQ, GCH1, PRRC2C, UBE3A, WDR1, FASTK, SNAP47, TARS2, RPL15, CTNNA3, TULP4, DLGAP4, GNG11, MAPK3, COL4A3, NAE1, GLTP, GPRC5B, GADD45G, TRAP1, DPYSL3, MAG, SC5D, KCNG1, NTS,
ZNF24, TPT1, TUBB3, GFRA1, NDUFB4, GOT2, BTNL9, PNRC1, GTF2IRD1, APEH, METTL2A, RND3, ENDOD1, MIA2, CCDC85A, RBM4, TMEM163, PCBP3, FNDC8, ATP5F1C, UBE2L3, ANKRD29, CTSV, UBD, B4GALT4,
CDC50A, DACT1, ARRDC3, METTL26, PLEKHB2, PCP4, AGFG1, ADARB1, SSBP1, ZNF717, SNURF, PAIP2B, UTRN, ARPC5L, GFER, BECN1, WNT8A, UTS2, PPP2R2B, NDUFS1, LRRC18, CXXC4, CHCHD2, CD300LB, NGFR,
NR2E3, SGMS1, SNAP91, ARHGAP35, NRSN2, GALNT17, GRK2, SLC6A9, ODF2L, GABARAP, ZC3H11D, RAD21, GATC, SLC38A1, CFDP1, CAPS2, POLR2M, KCTD9, CD99L2, STRA8, MAP1B, C11orf96, RPL7A, S100B, ATP5F1A,
CLCN3, RGS5, CRTC3, KIF2A, LRP1B, REEP1, ANKRD10, GRK1, CDS2, VTA1, LIMK2, WSCD1, MGRN1, FAM20C, PAK2, SERINC3, SLC25A22, S100A16, CARHSP1, BTD, HIGD1A, CD81, RNF34, GSX2, SFXN1,
SCAMP5, NFYC, CCDC6, PICALM, LMO1, CCT4, JUNB, IDH3G, SRXN1, DNAJC5G, SLC25A5, MCM8, MRPS7, CHST2, TKTL1, PANX2, RPSA, CTNNAL1, MRPL20, GSDME, KITLG, OR7C1, GARS1, ABCB10, LETMD1,
APOOL, UMOD, ACTG2, ACTBL2, MAP3K4, ZNF219, PRKAR1A, PRR18, KLK3, DNAH7, HADH, CANX, STX7, CDIN1, NDRG2, CCDC47, HPF1, C1QL2, SPO11, PFKM, GPR22, ZNF385A, JUND, TRADD, PRSS27,
MYO1G, FIBP, GLYR1, CCSER2, GPI, HDAC11, PCYT2, ABAT, PSMA6, GPR137, ABCA12, SLC25A3, CDC73, PRPSAP1, IGFBP3, RASA1, GRB10, TXNDC11, CPE, EIF5
